transforming growth factor beta receptor signaling pathway
Caenorhabditis elegans, Gene Ontology annotations

The series of molecular signals initiated by an extracellular ligand binding to a transforming growth factor beta receptor on the surface of a target cell, and ending with the regulation of a downstream cellular process, e.g. transcription.

Identifier: GO:0007179
Synonyms: TGF-beta receptor signaling pathway; TGF-beta receptor signalling pathway; TGFbeta receptor signaling pathway; TGFbeta receptor signalling pathway; transforming growth factor beta receptor signalling pathway
Parent terms: is a transforming growth factor beta receptor superfamily signaling pathway; part of cellular response to transforming growth factor beta stimulus
Aspect: biological process
Evidence codes: IGI genetic interaction; IMP mutant phenotype; ISS sequence or structural similarity

Genes annotated directly (7):
- daf-5 (Ski protein homolog): involved in, IGI with daf-8, daf-14 PMID:14681186; IGI with daf-8, daf-14, sma-2 PMID:14681186
- sma-9 (Transcription factor sma-9): involved in, IGI with dbl-1 PMID:12717735; IGI with lon-1 PMID:12717735
- kin-29 (Serine/threonine-protein kinase kin-29): involved in, IGI with dbl-1 PMID:12717735; IGI with lon-1 PMID:12717735; IGI with dbl-1 PMID:15840165; IGI with lon-1 PMID:15840165; 1 more
- daf-1 (Cell surface receptor daf-1): involved in, ISS PMID:2160853
- sma-10 (Leucine-rich repeats and immunoglobulin-like domains protein sma-10): involved in, IGI with dbl-1 PMID:12717735; IGI with lon-1 PMID:12717735; IGI with dbl-1 PMID:20502686; IGI with lon-2 PMID:20502686; 1 more
- obr-3 (PH domain-containing protein): involved in, IMP PMID:11473578
- daf-7 (Dauer larva development regulatory growth factor daf-7): involved in, ISS PMID:8910282
